Organism: Homo sapiens
Source: miEAA, miRPathDB GO Biological process mature

microRNAs (1):
hsa-miR-34a-5p

microRNA set: vagina development
